Organism: Danio rerio
Source: Alliance of Genome Resources disease annotations
Evidence codes: IEA electronic annotation

Associated genes (3):
- fermt3a (FERM domain containing kindlin 3a): implicated via orthology, IEA based on FERMT3 (Hsa)
- fermt3b (FERM domain containing kindlin 3b): implicated via orthology, IEA based on FERMT3 (Hsa)
- itgb2 (integrin subunit beta 2): implicated via orthology, IEA based on ITGB2 (Hsa), Itgb2 (Mmu); IEA based on ITGB2 (Hsa)

Disease: leukocyte adhesion deficiency 1
A leukocyte adhesion deficiency that has material basis in mutation of the ITGB2 gene on chromosome 21q22.3.
Identifier: DOID:0110910
Synonyms: LAD; LAD1; leukocyte adhesion deficiency type 1; leukocyte adhesion deficiency, type I; LFA1 immunodeficiency; lymphocyte function-associated antigen 1 immunodeficiency
Parent terms: is a leukocyte adhesion deficiency
